microRNA set: EIF1AY
Species: Homo sapiens
Database: miEAA, miRTarBase mature

microRNAs (1):
hsa-miR-26b-5p
